Organism: Rattus norvegicus
Source: Gene Ontology annotations
Aspect: biological process
Evidence codes: IEA electronic annotation; IEP expression pattern; ISO sequence orthology; ISS sequence or structural similarity

Genes annotated directly (12):
- Chd7 (chromodomain helicase DNA binding protein 7): acts upstream of or within, ISO | involved in, IEA
- Msx1 (msh homeobox 1): acts upstream of or within, ISO | involved in, ISO
- Tcf21 (transcription factor 21): involved in, ISS; IEA; ISO
- Wdpcp (WD repeat containing planar cell polarity effector): acts upstream of or within, ISO | involved in, ISO
- Pkdcc (protein kinase domain containing, cytoplasmic): involved in, IEA; ISO
- Wfikkn2 (WAP, follistatin/kazal, immunoglobulin, kunitz and netrin domain containing 2): acts upstream of or within, ISO | involved in, IEA
- Ephb3 (Eph receptor B3): involved in, IEA; ISO
- Ephb2 (Eph receptor B2): involved in, IEA; ISO
- Wfikkn1 (WAP, follistatin/kazal, immunoglobulin, kunitz and netrin domain containing 1): acts upstream of or within, ISO | involved in, IEA
- Foxe1 (forkhead box E1): acts upstream of or within, ISO | involved in, ISO
- Twist1 (twist family bHLH transcription factor 1): involved in, IEP PMID:11330859
- Inhba (inhibin subunit beta A): involved in, ISS; IEA; ISO

Genes annotated directly: acts upstream of or within, ISO (58):
- Satb2 (SATB homeobox 2)
- Vax1 (ventral anterior homeobox 1)
- Tgfbr3 (transforming growth factor beta receptor 3)
- Acvr2b (activin A receptor type 2B)
- Prdm16 (PR/SET domain 16)
- Insig1 (insulin induced gene 1)
- Tgfb3 (transforming growth factor, beta 3)
- Alx1 (ALX homeobox 1)
- Tbx2 (T-box transcription factor 2)
- Col2a1 (collagen type II alpha 1 chain)
- Snai1 (snail family transcriptional repressor 1)
- Ankrd11 (ankyrin repeat domain 11)
- Tbx3 (T-box transcription factor 3)
- Wnt11 (Wnt family member 11)
- Wnt9b (Wnt family member 9B)
- Mef2c (myocyte enhancer factor 2C)
- Lrp6 (LDL receptor related protein 6)
- Cplane1 (ciliogenesis and planar polarity effector complex subunit 1)
- Arid5b (AT-rich interaction domain 5B)
- Dhrs3 (dehydrogenase/reductase 3)
- Snai2 (snail family transcriptional repressor 2)
- Ift172 (intraflagellar transport 172)
- Ski (Ski proto-oncogene)
- Gli3 (GLI family zinc finger 3)
- Fuz (fuzzy planar cell polarity protein)
- Anp32b (acidic nuclear phosphoprotein 32 family member B)
- Pdgfra (platelet derived growth factor receptor alpha)
- B3glct (beta 3-glucosyltransferase)
- Tiparp (TCDD-inducible poly(ADP-ribose) polymerase)
- Csrnp1 (cysteine and serine rich nuclear protein 1)
- Tbc1d32 (TBC1 domain family, member 32)
- Men1 (menin 1)
- Tmem107 (transmembrane protein 107)
- Gas1 (growth arrest-specific 1)
- Bmpr1a (bone morphogenetic protein receptor type 1A)
- Plekha1 (pleckstrin homology domain containing A1)
- Shh (sonic hedgehog signaling molecule)
- Gdf11 (growth differentiation factor 11)
- Zfp950l8 (zinc finger protein 950 like 8)
- Meox2 (mesenchyme homeobox 2)
- Dlx6 (distal-less homeobox 6)
- Insig2 (insulin induced gene 2)
- Fras1 (Fraser extracellular matrix complex subunit 1)
- Tgfbr1 (transforming growth factor, beta receptor 1)
- Schip1 (schwannomin interacting protein 1)
- Sos1 (SOS Ras/Rac guanine nucleotide exchange factor 1)
- Dlx5 (distal-less homeobox 5)
- Prrx1 (paired related homeobox 1)
- Irf6 (interferon regulatory factor 6)
- Hand2 (heart and neural crest derivatives expressed 2)
- Alx4 (ALX homeobox 4)
- Bnc2 (basonuclin zinc finger protein 2)
- Cdk20 (cyclin-dependent kinase 20)
- Asph (aspartate-beta-hydroxylase)
- Pak1ip1 (PAK1 interacting protein 1)
- Nprl3 (NPR3-like, GATOR1 complex subunit)
- Pds5a (PDS5 cohesin associated factor A)
- Sgpl1 (sphingosine-1-phosphate lyase 1)

Genes annotated directly: involved in, ISO (7):
- Intu (inturned planar cell polarity protein)
- Bcor (BCL6 co-repressor)
- Msc (musculin)
- Foxf2 (forkhead box F2)
- Col11a2 (collagen type XI alpha 2 chain)
- Tgfbr2 (transforming growth factor, beta receptor 2)
- Loxl3 (lysyl oxidase-like 3)

Genes annotated directly: involved in, ISS; ISO (5):
- Gabrb3 (gamma-aminobutyric acid type A receptor subunit beta 3)
- Osr1 (odd-skipped related transcription factor 1)
- Osr2 (odd-skipped related transcription factor 2)
- Sumo1 (small ubiquitin-like modifier 1)
- Tfap2a (transcription factor AP-2 alpha)

Further genes annotated to more specific terms (22):
Itgb8, Smad4, Jag2, Mmp25, Tshz1, Fzd1, Fzd2, Ift88, Lrrc32, Arl15, Tbx1, Tgfb2, Lef1, Wnt7a, Sox11, Itgb6, Wnt3a, Smad2, Dlg1, Bbs7, Wnt5a, Wnt8a

GO term: roof of mouth development
The biological process whose specific outcome is the progression of the roof of the mouth from an initial condition to its mature state. This process begins with the formation of the structure and ends with the mature structure. The roof of the mouth is the partition that separates the nasal and oral cavities.
Identifier: GO:0060021
Synonyms: palatum development
Parent terms: is a animal gross anatomical part developmental process
Child terms with annotated genes: secondary palate development (28); primary palate development (4)
